Gene list: TOV21G
Species: Homo sapiens
Database: Harmonizome dataset CCLE Cell Line Gene CNV Profiles
Description: This cell line was initiated in October of 1991 from a patient of French-Canadian descent with no family history of ovarian cancer. (BRENDA Tissue and Enzyme Source Ontology, BTO_0005183)
Set type: cell line
Association: gene-cell line associations by copy number variation of gene across cell lines
Measurement: copy number variation by microarray

High copy number (635):
CCZ1, USP17L5, USP17L29, USP17L21, USP17L26, USP17L28, USP17L22, USP17L20, USP17L27, USP17L24, USP17L25, USP17L9P, USP17L19, USP17L15, USP17L18, USP17L10, USP17L30, USP17L6P, USP17L11, USP17L17, USP17L12, USP17L13, DEFB131A, PCDH15, IGSF9B,
LINC00865, CEP55, RPP30, ANKRD1, HTR7, NELL1, NUDT9P1, LINC00502, MARK2P9, MARCHF5, KIF20B, FLJ37201, MIR107, PANK1, ZNF285, TNKS2, PPP1R3C, FGFBP3, BTAF1, HHEX, CYP26C1, CYP26A1, INA, RPEL1, NT5C2,
PCGF6, MYOF, DNTT, OPALIN, CPEB3, TM9SF3, TLL2, PCGF5, CYP2C8, CYP2C9, CYP2C18, AGAP4, EXOC6, PIK3AP1, ENTPD1, NDUFB8, SEC31B, SLC16A12, IFIT5, IFIT1B, IFIT1, TIMM23, MAPK8, LGI1, KIF11,
RBP4, PDE6C, SNORA12, CWF19L1, ZFAND4, LIPM, CC2D2B, LIPJ, LIPN, LIPF, RNLS, FFAR4, LIPK, OR13A1, ALOX5, BLNK, WNT8B, MIR3157, BLOC1S2, SCD, OLMALINC, LOXL4, MIR1287, CNNM1, IDE,
NKX2-3, HECTD2, FAM226A, FAM226B, HECTD2-AS1, CYP2C19, RPL13AP5, SLIT1-AS1, LCOR, HIF1AN, MIR3156-1, MARCHF8, IFIT2, IFIT3, ACSM6, LIPA, PDLIM1, KCNIP2, KCNIP2-AS1, OGA, NPM3, FGF8, GHITM, RGR, GPR15LG,
LRIT2, LRIT1, MIR346, ARHGAP22, PIPSL, BTRC, FRA10AC1, CHUK, CPN1, MIR4679-1, MIR4679-2, ERLIN1, ANKRD22, TMEM72, FAS-AS1, FAS, ACTA2, MSMB, CXCL12, PKD2L1, TMEM273, FAM170B, FAM170B-AS1, NCOA4, AS3MT,
CNNM2, CYP17A1, BORCS7-ASMT, BORCS7, MIR4294, VSTM4, GOT1, ZNF518A, MIR4685, HPS1, MIR3158-1, MIR3158-2, PYROXD2, FBXW4, POLL, DPCD, R3HCC1L, HELLS, CUTC, ENTPD7, COX15, SLC25A28, MIR4678, NOC3L, PLCE1-AS1,
MINPP1, ALDH18A1, TCTN3, LRRC18, NOLC1, PPRC1, FRAT1, HPS6, ARHGAP19, ANKRD30BP3, KLLN, CFL1P1, SORBS1, LINC00858, OPN4, GLUD1, SNCG, MMRN2, ADIRF, CDHR1, CH25H, GRID1-AS1, STAMBPL1, DEPP1, ZNF22-AS1,
RASSF4, ZNF22, MARVELD1, LOC100130539, ANKRD2, C10orf62, CALHM2, PLCE1, ELOVL3, PITX3, MIR4682, ATAD1, WASHC2C, HNRNPA3P1, TAF5, SLC35G1, ZNF32-AS3, ZNF485, ZNF32, ZNF32-AS2, ZNF32-AS1, TBC1D12, XPNPEP1, ADD3-AS1, MIR1307,
ATP5MK, ADD3, WDFY4, GOLGA7B, FRAT2, LDB1, CRTAC1, SH3PXD2A-AS1, MMS19, PRLHR, PAPSS2, OGDHL, C10orf53, PRDX3, SFXN4, WAPL, FAM204A, ARMH3, AGAP11, BMPR1A, FAM25A, LDB3, RAB11FIP2, CASC2, CALHM3,
DNMBP-AS1, DNMBP, TENM1, UBTD1, SFRP5, ZFYVE27, PI4K2A, MORN4, HOGA1, LINC00619, LINC00840, ADRA2A, RSU1P2, RPL13AP6, FAM245A, SHOC2, BBIP1, PDCD4-AS1, MIR4680, PDCD4, DRGX, C10orf71, NFKB2, FBXL15, PSD,
ACTR1A, C10orf95-AS1, MIR146B, C10orf95, CUEDC2, SMNDC1, SMC3, LBX1, LBX1-AS1, RBM20, NANOS1, MIR4681, DUSP5, SNORA19, RRP12, EIF3A, MXI1, CACUL1, PGBD3, LINC00841, GPAM, SLC18A3, SORCS3, CCNJ, DENND10,
CHAT, CALHM1, SLK, ZNF239, ZNF487, NEURL1, GBF1, MCMBP, AVPI1, SEC23IP, ABCC2, CCSER2, PDCD11, TRIM8, TIAL1, FXYD4, CSGALNACT2, MIR548Q, HNRNPF, GSTO1, MIR4482, RGS10, GSTO2, SLC68A1, BAG3,
RASGEF1A, COL17A1, SFR1, MIR936, PGAM1, EXOSC1, ZDHHC16, ITPRIP, ENTPD1-AS1, INSYN2A, FAM74A1, SORCS1, LZTS2, SFXN3, SEMA4G, KAZALD1, TWNK, MIR608, PDZD7, MRPL43, TLX1NB, TLX1, ERCC6, C10orf90, MIR609,
SH3PXD2A, FANK1, C10orf88, MIR5100, CUZD1, FAM24B, LOC399815, FAM24B-CUZD1, BMS1, ARL3, LINC00839, ARHGAP11B, WBP1L, ZNF37BP, STN1, INPP5F, MIR4483, PLEKHS1, DCLRE1A, NHLRC2, SLF2, ZRANB1, MIR4296, FAM53B, CASP7,
HABP2, SUFU, CFAP58, ZDHHC6, CTBP2, NRAP, ZNF488, GRID1, C10orf120, NPS, ARHGAP19-SLIT1, SLIT1, DMBT1L1, ENO4, CCDC172, GFRA1, PAX2, GRK5, TEX36-AS1, TEX36, MKI67, HPSE2, MGMT, BCCIP, DHX32,
MIR4484, PLPP4, IKZF5, PSTK, FAM24A, MIR378C, SFXN2, ZNF33B, OAT, FRMPD2, NKX1-2, MIR4295, LHPP, CFAP43, PNLIP, PNLIPRP1, PNLIPRP2, PNLIPRP3, ADRB1, TRUB1, FHIP2A, SPMIP5, FOXI2, AFAP1L2, AGAP7P,
SHTN1, LOC283038, FLJ37035, EMX2, MIR3663, VAX1, KCNK18, SPATA31A1, UROS, MMP21, EMX2OS, SLC18A2, EEF1AKMT2, GLRX3, EBF3, MIR4297, WDR11-DT, TMEM72-AS1, ACSL5, BUB3, HMX2, HMX3, ACADSB, CTAGE7P, C10orf143,
GDF2, ADAM12, GDF10, BNIP3, PPP2R2D, RBP3, TDRD1, MIR2110, CLRN3, TCF7L2, VWA2, NSMCE4A, HSPA12A, PDZD8, EDRF1, CCDC186, PTPRE, WASHC2A, LINC01164, AGAP6, CHST15, ARMS2, MIR3941, PLEKHA1, GPR26,
CPXM2, TACC2, ABLIM1, DPYSL4, WDR11, VTI1A, BTBD16, NKX6-2, RET, ATE1, HTRA1, NUTM2A, DOCK1, STK32C, PWWP2B, LINC02870, JAKMIP3, ASAH2, ABRAXAS2, SLC29A3, LRRC27, TUBGCP2, ZNF511, VENTX, ADAM8,
UTF1, MIR202, KNDC1, ADGRA1, FGFR2, INPP5A, TNXB, SNORD98, CFAP46, TET1, TCERG1L, NRG3, PRAP1, FUOM, CALY, TECTB, LINC01168, DNA2, ATRNL1, ASAH2B, SLC25A16, FRG2B, KIFBP, DDX21, DDX50,
A1CF, MIR3944, ECHS1, PAOX, PSAP, VSIR, PPIF, ZCCHC24, HERC4, SIRT1, PBLD, HNRNPH3, ATOH7, RUFY2, CCAR1, PCBD1, SGPL1, UNC5B-AS1, MIR605, UNC5B, ZMIZ1-AS1, ANXA2P3, PRF1, LOC441666, TSPAN14,
C10orf105, SPOCK2, TBATA, CDH23, STOX1, MAT1A, DYDC1, DYDC2, SRGN, DNAJB12, PDCD1, RTP5, SH2D4B, MICU1, COL13A1, CHST3, LINC00856, ANAPC16, MIR4676, MYPN, GUCY2GP, ACTR3BP5, ZMIZ1, NUTM2D, VPS26A,
DLG5-AS1, CSTF2T, SGMS1, NRBF2, PALD1, MACROH2A2, TYSND1, AIFM2, SAR1A, PRXL2A, DDIT4, ASCC1, RPS24, POLR3A, LINC00999, PLA2G12B, OIT3, DLG5, SUPV3L1, HK1, HKDC1, NODAL, JMJD1C-AS1, MIR1296, DNAJC12,
NEUROG3, FAM241B, RTKN2, TACR2, LRRC20, EIF4EBP2, ARID5B, KCNMA1, P4HA1, ECD, NUDT13, ANXA7, CFAP70, DNAJC9-AS1, DNAJC9, MRPS16, MSS51, FAM149B1, TMEM26, CDK1, PLAU, C10orf55, TUBB8, RHOBTB1, EGR2,
ADO, LINC00857, MCU, MIR3924, PPA1, NPFFR1, TMEM254, VCL, LINC00700, TMEM254-AS1

Low copy number (30):
FSTL3 PRSS57 TPRXL ITPA LOC100506368 TPK1 YY1 OR4K5 DNAJC24 FAHD2B LINC01310 KANSL1 HMBOX1 GRM5 CLVS1 DHRS4 LOC284395 TTTY11 CNTNAP3B HSF2BP CBR3-AS1 SIGLEC14 DPH6-DT RBMY1A3P RBMY3AP
PLS3 ZFP14 SPATA31A6 TTTY18 TTTY19
